ICD10:D561
Homo sapiens, DISEASES (Jensen lab), knowledge channel; confidence from 1 to 5

Genes annotated directly (1):
- HBB (hemoglobin subunit beta): confidence 5, MedlinePlus
